Organism: Mus musculus
Source: Gene Ontology annotations
Aspect: biological process
Evidence codes: IBA biological aspect of ancestor; IDA direct assay; IEA electronic annotation; ISO sequence orthology; ISS sequence or structural similarity

Genes annotated directly (5):
- Podxl (podocalyxin-like): involved in, IDA PMID:17311105; IBA
- Fscn1 (fascin actin-bundling protein 1): involved in, ISS; IEA; ISO
- Hnf4a (hepatic nuclear factor 4, alpha): involved in, ISO
- Prl2c2 (prolactin family 2, subfamily c, member 2): acts upstream of or within, IDA (regulates microvillus assembly) PMID:16876275
- Atp8b1 (ATPase, class I, type 8B, member 1): involved in, IEA; ISO

Further genes annotated to more specific terms (6):
- Tnik (TRAF2 and NCK interacting kinase)
- Rapgef6 (Rap guanine nucleotide exchange factor (GEF) 6)
- Rapgef2 (Rap guanine nucleotide exchange factor (GEF) 2)
- Rap1gap (Rap1 GTPase-activating protein)
- Stk26 (serine/threonine kinase 26)
- Rap2a (RAS related protein 2a)

GO term: regulation of microvillus assembly
A process that modulates the formation of a microvillus.
Identifier: GO:0032534
Parent terms: is a regulation of microvillus organization; is a regulation of plasma membrane bounded cell projection assembly
Regulates: regulates microvillus assembly
Child terms with annotated genes: negative regulation of microvillus assembly (1); positive regulation of microvillus assembly (5)
